# multiple acyl-CoA dehydrogenase deficiency

Organism: Homo sapiens
Source: Alliance of Genome Resources disease annotations
Evidence codes: IAGP association of genotype and phenotype; IEA electronic annotation

An inherited metabolic disorder characterized by the body's inability to break down proteins and fats to produce energy. It is a disorder of fatty acid, amino acid, and choline metabolism and has an autosomal recessive inheritance pattern. It has material basis in mutations in the ETFA, ETFB and ETFDH genes. It presents three clinical phenotypes: a neonatal-onset form with congenital anomalies (type I), a neonatal-onset form without congenital anomalies (type II), and a late-onset form (type III). The neonatal-onset forms are usually fatal.

Associated genes (4):
- SLC25A32 (solute carrier family 25 member 32): implicated via orthology, IEA based on FLX1 (Sce)
- ETFB (electron transfer flavoprotein subunit beta): implicated, IAGP
- ETFDH (electron transfer flavoprotein dehydrogenase): implicated via orthology, IEA based on Etf-QO (Dme), etfdh (Dre) | implicated, IAGP
- ETFA (electron transfer flavoprotein subunit alpha): implicated via orthology, IEA based on etfa (Dre) | implicated, IAGP

Identifier: DOID:0060358
Synonyms: Electron Transfer Flavoprotein Deficiency; electron transfer flavoprotein ubiquinone oxidoreductase deficiency; ETHYLMALONIC-ADIPICACIDURIA; Ethylmalonic Adipic Aciduria; Ethylmalonic-Adipic Acidurias; MADD
Parent terms: is a mitochondrial metabolism disease; is a amino acid metabolic disorder
